GO term: IMP cyclohydrolase activity
Species: Dictyostelium discoideum
Database: Gene Ontology annotations
Description: Catalysis of the reaction: IMP + H2O = 5-formamido-1-(5-phosphoribosyl)imidazole-4-carboxamide.
Identifier: GO:0003937
Parent terms: is a cyclohydrolase activity
Aspect: molecular function
Evidence codes: IBA biological aspect of ancestor; IEA electronic annotation; ISS sequence or structural similarity

Genes annotated directly (1):
- purH (AICAR transformylase / IMP cyclohydrolase): enables, IEA; ISS; IBA
